Polyostotic fibrous dysplasia
Homo sapiens, DisGeNET, all sources

UMLS: C0016065
Class: Congenital Abnormality

Score 0.3 or more (1):
GNAS

Score below 0.1, mostly text-mined (17):
- TGFB1 (transforming growth factor beta 1)
- JAG1 (jagged canonical Notch ligand 1)
- CASP1 (caspase 1)
- CDK2 (cyclin dependent kinase 2)
- CFD (complement factor D)
- DIO1 (iodothyronine deiodinase 1)
- DIO2 (iodothyronine deiodinase 2)
- GBP1 (guanylate binding protein 1)
- IL1B (interleukin 1 beta)
- CFP (complement factor properdin)
- SMN1 (survival of motor neuron 1, telomeric)
- SMN2 (survival of motor neuron 2, centromeric)
- FGF23 (fibroblast growth factor 23)
- PLA2G15 (phospholipase A2 group XV)
- ACSS2 (acyl-CoA synthetase short chain family member 2)
- COASY (Coenzyme A synthase)
- ACCS (1-aminocyclopropane-1-carboxylate synthase homolog (inactive))
